Relations of Homo sapiens GALNT9 in curated interaction databases, through Pathway Commons

GALNT9 interacts with ADNP2 (BioGRID) [PMID 33961781]; ALOX12B (BioGRID) [PMID 33961781]; ALOXE3 (BioGRID) [PMID 33961781]; ANAPC5 (BioGRID) [PMID 33961781]; ARG1 (BioGRID) [PMID 33961781]; AZGP1 (BioGRID) [PMID 33961781]; CASP14 (BioGRID) [PMID 33961781]; CDSN (BioGRID) [PMID 33961781]; CEP97 (BioGRID) [PMID 33961781]; CHTF18 (BioGRID) [PMID 33961781]; COASY (BioGRID) [PMID 33961781]; CPA4 (BioGRID) [PMID 33961781]; CST6 (BioGRID) [PMID 33961781]; CTSV (BioGRID) [PMID 33961781]; ESRP2 (BioGRID) [PMID 33961781]; FLG (BioGRID) [PMID 33961781]; HAL (BioGRID) [PMID 33961781]; HSPA2 (BioGRID) [PMID 33961781]; HSPA8 (BioGRID) [PMID 33961781]; IL37 (BioGRID) [PMID 33961781]; IQGAP3 (BioGRID) [PMID 33961781]; IQSEC1 (BioGRID) [PMID 33961781]; KLK7 (BioGRID) [PMID 33961781]; KPRP (BioGRID) [PMID 33961781]; LGALSL (BioGRID) [PMID 33961781].
GALNT9 interacts with MBL2 (BioGRID) [PMID 33961781]; MEX3D (BioGRID) [PMID 33961781]; NAB2 (BioGRID) [PMID 33961781]; OBI1 (BioGRID) [PMID 33961781]; PHACTR3 (IntAct/BioGRID) [PMID 28330616]; PRIM1 (BioGRID) [PMID 33961781]; RGL3 (BioGRID) [PMID 33961781]; RNASE7 (BioGRID) [PMID 33961781]; RNF31 (BioGRID) [PMID 33961781]; SBSN (BioGRID) [PMID 33961781]; SDR9C7 (BioGRID) [PMID 33961781]; SERPINA12 (BioGRID) [PMID 33961781]; SERPINB7 (BioGRID) [PMID 33961781]; TGM1 (BioGRID) [PMID 33961781]; TGM3 (BioGRID) [PMID 33961781]; TPK1 (BioGRID) [PMID 33961781]; TUSC2 (BioGRID) [PMID 33961781]; VPS33A (BioGRID) [PMID 33961781]; ZNG1A (BioGRID) [PMID 33961781].